PLAC9 (Homo sapiens): relations recorded in curated interaction databases

PLAC9 interacts with ABHD12 (BioGRID) [PMID 33961781]; ATP2B4 (BioGRID) [PMID 33961781]; CCDC14 (IntAct/BioGRID) [PMID 21988832]; CUEDC1 (BioGRID) [PMID 33961781]; EFNB1 (BioGRID) [PMID 33961781]; EMC3 (BioGRID) [PMID 33961781]; EMC4 (BioGRID) [PMID 33961781]; EMC6 (BioGRID) [PMID 33961781]; EMC7 (BioGRID) [PMID 33961781]; EMILIN1 (IntAct/BioGRID) [PMID 25416956, 32296183]; EMILIN2 (BioGRID) [PMID 33961781]; FBXO11 (BioGRID) [PMID 33961781]; GDPD1 (BioGRID) [PMID 33961781]; GPD2 (BioGRID) [PMID 33961781]; GPRASP2 (IntAct/BioGRID) [PMID 32296183]; HSPA5 (BioGRID) [PMID 33961781]; MACO1 (BioGRID) [PMID 33961781]; MPZL1 (BioGRID) [PMID 33961781]; MYO18A (BioGRID) [PMID 33961781]; RAC3 (BioGRID) [PMID 33961781]; RAPGEF5 (IntAct/BioGRID) [PMID 21988832]; RNF213 (IntAct/BioGRID) [PMID 21988832]; SNAPIN (IntAct/BioGRID) [PMID 32296183]; SRPRA (BioGRID) [PMID 33961781]; SSNA1 (BioGRID) [PMID 33961781].
PLAC9 interacts with TENM3 (BioGRID) [PMID 33961781]; ZFPL1 (BioGRID) [PMID 33961781].